# EGR3 (early growth response 3) (part 2 of 4)

Organism: Homo sapiens
Source: TFLink, small- and large-scale evidence

Targets, continued:
HLA-C, CREBZF, VPS13B, DNAJB1, MANBAL, ANKRD52, ABHD14B, DCAF5, NGEF, CALY, KBTBD4, PRCC, WASHC3, SPAG4, HECTD4, PPP1R13L, ST13, PARP11, DBNDD1, SMIM13, ETV5, PEX5L, NEXN, TRIM8, GPR173,
TAAR8, CLMN, DNAJC5, NDUFB1, SMARCD3, HPRT1, MYBBP1A, DHX58, LGALS3BP, WAPL, AEN, DCAF11, NCDN, PNLDC1, LRP5L, RGS20, OVOL2, XKR4, FAM111B, KIRREL2, CTPS2, DDX19A, SLC7A6, BSDC1, ATP6V0A2,
PPARG, HECTD2, LONP2, SPATA6, BID, ZNF496, WNK1, KPNA1, CHD3, PDE3B, ALG2, PIGF, GARNL3, PACSIN3, KLHL40, ZNF622, HLX, MYO6, ADGRV1, WDR20, TFEB, DMRTA1, PTGES, TMEM255A, TRIM28,
UBAC2, RNF227, RNF121, SF3A2, KDM5B, MTERF2, RANBP9, CHCHD4, TRIP13, LCK, PON2, SSH2, ZNF879, FOXA3, RNASEK, UVRAG, TSLIG3A, JPT1, HTR1B, ATP6V0C, PYCR3, DVL2, EIF4A1, KRI1, IL6R,
METRN, ACADS, TRABD2A, NKTR, WAS, RCN1, CCDC9, NEUROD1, FBLN1, SNRPB, PYROXD1, INTS6, CNEP1R1, MYRIP, ANKS3, STOX1, MPP3, OLIG1, RSBN1, NUP210, PRKCD, KCTD14, WDR90, ZFAND2A, TXNDC16,
COMMD1, PIERCE1, EHD2, ASF1B, CDC42SE1, TMEM87B, PNKP, ENPP2, EHD1, ADAMTS16, TRAJ23, ZCWPW2, CEND1, TIGD6, AGPAT2, FLT4, CFDP1, SLCO2B1, MICAL2, ELOVL3, CBR3, AFF3, ELOVL5, TMEM216, ASTN1,
MPHOSPH8, CADM3, SMG1, ACP6, ZNF425, UBE3A, IDNK, ZNF589, LLPH, FGFR4, NEU1, POLR1G, RPS8, RPS27A, COQ5, FAM241A, CFAP69, AIP, ANKRD66, PROSER3, GRN, MEI1, PRPF3, EARS2, TCF7L1,
PSMA4, FZD5, DHCR7, UBE2Q2, B3GNT3, SZRD1, BAHCC1, RBM18, ZMYND19, NDUFV1, BRWD1, NEDD9, ALG11, PLS1, ZFYVE28, TMEM95, SLC6A19, GHR, MRPL57, EIF3J, SLC18B1, ZNF761, WDR83, NIT2, CLDN16,
GFRA1, FAM133B, ZHX3, PITHD1, ZNF484, RHCG, BSCL2, KLHL20, TMEM210, IGLV1-44, ERLIN1, LRRN2, PITX3, RNF180, DDI2, ITGA7, SPSB3, TK1, KLHL12, JAZF1, AGBL4, ELOB, OTUD6B, CRY2, SSU72,
ZNF284, CEP15, PABPC1L, ZNF611, TMEM253, THOC5, TBC1D22A, DUS1L, ARHGAP26, ZRANB3, RAB3GAP1, TADA3, MRPS34, PIP4K2A, SLC2A10, ZNF211, HIPK3, AMER3, ZNF862, MYO7B, CXCL3, NELFCD, CSRNP3, XPNPEP3, PLXNA1,
RASSF8, SCCPDH, DTX2, TMOD3, HOXD12, TRGV1, GRIK3, TRIM45, EPHA5, GLDC, ZNF805, GDAP1L1, MYL5, OPTN, PTPN6, LHFPL6, ELK4, ZNF813, TMEM145, CAMK2G, GGA1, MBD1, PSORS1C1, SGSH, ELL3,
CCDC83, TESC, SALL1, LNPEP, MKI67, SLC27A1, ZNF180, RND2, TNRC6C, TSPAN32, FHIP1B, ASCC3, C1orf167, ARHGAP17, ERAP1, PCBD2, HS3ST2, CELSR1, TAOK2, AHNAK, KCNA4, BEND6, TMPPE, CTBP2, RNASEH2A,
NR6A1, GEMIN8, ZNF570, MEX3D, WFDC10A, CIAPIN1, RAB12, TNNI3, CHCT1, HDDC2, AHSA2P, FRMD4B, RNF148, KIF3B, MNX1, ROR2, ZC3H18, ITPK1, CENPP, FNDC11, WDTC1, YLPM1, PPAN, PPP2R5B, UMODL1,
C8orf88, NAGK, KRTAP5-11, DCBLD1, RARG, RCE1, SOX10, B3GALNT1, BRMS1L, SNAP29, B3GNT6, GFM2, FGFR1OP2, VPS39, EFNA4, ASB2, SPEG, TTC4, CCDC82, APOA4, HOXB8, MAP4K1, PTGR3, ZFYVE16, EAF1,
FLT3, INKA1, ASAH2B, POLD4, A2M, TAP2, ANXA2, RGS10, ST3GAL5, AMER1, QDPR, C1orf50, TMTC4, RHOF, CLNS1A, IMP4, ALPP, KCTD19, TOMM5, PLPPR1, SNX10, AP1AR, NCK1, MGME1, DNMT3L,
B3GNT2, ZNF462, RALGDS, NFKBIA, FER, SCFD2, PTHLH, CTBS, RPAP1, PKMYT1, APOA1, EGFLAM, ZNF646, CDK5RAP1, TM4SF5, LYL1, RTL10, ITGA8, KANK3, RHNO1, CIC, CPSF4L, SORD, DOT1L, DPY19L4,
TIMM17A, HSF4, EFHD2, TMEM218, AKR7A3, SPTAN1, ANO8, ZNF781, YIPF1, MEMO1, PARP10, OGG1, SYCE2, REX1BD, PAX2, ABL2, PPT2, C9orf153, TRIM11, CCNF, CCR8, INTS2, HERC3, NR2E3, SLC38A11,
TRADD, CRTC1, GPR68, SLC4A1AP, RSBN1L, NKD2, AHCYL2, WFDC8, C19orf38, METTL1, HCCS, CCNL1, KDM5A, PDE4A, WBP11, PLA2G3, LRATD2, PLCB1, KLHDC2, NPRL2, MAP2K2, CDK16, SHANK2, ACTN1, PLCH2,
NHEJ1, HMCES, NAGPA, CFAP410, TMEM132B, ATP8B2, CREB1, NKAP, DMRTA2, STT3B, RFLNA, ZNF395, IMPDH1, ARHGEF25, DIO2, RNF19B, GPR12, BLM, SRSF3, CDHR1, PFDN6, RPS6, TBCCD1, FOXA2, ATP1B1,
ZNF615, CARD9, STRA8, GPATCH8, AGTPBP1, DORIP1, ABCG2, SPTBN5, ZNF138, DRAM2, TMEM232, MTFR1L, PPP1R14B, HSDL2, TNRC6B, TRAJ39, SERTAD3, HSD17B10, EMILIN2, HPCA, CES3, ALKBH5, IRX3, DYNLT2, ATP8A2,
RAB39A, ECSIT, UBASH3A, GALNT4, LAMP3, RAB13, HS3ST1, RBM34, ATP6V0A1, NRF1, FZD2, PCGF1, ALG14, GPR180, GAS6, GEN1, U2AF2, HIVEP1, ME2, ZBTB37, MED31, N4BP3, VPS35, TMEM94, ZNF667,
PRRC1, BNIP1, METTL15, CLUL1, MAP3K21, TOMM22, SEPTIN10, CHD1, SH3GL3, WNT16, NTHL1, GPATCH2L, ZZEF1, SELENOI, MGAT4B, IRF6, LEFTY2, PYGL, FGF1, DRC2, F5, ZNF568, ERCC6L2, VILL, KICS2,
HCFC1, CEP89, SEMA5B, GPBP1L1, CBLN1, CALCR, COBL, MT-ND1, SEC22A, ZG16B, SAP30BP, SIK2, CDX2, MDH1, TOM1L1, BAG6, KRTAP10-4, MAPK7, POLR2F, HECTD1, PKN2, NT5DC2, HOXA10, STON2, NT5M,
TMEM163, LMTK2, KIF6, LYNX1, SMAD2, GRM3, ADGRA2, CCNB1, GLUD1, VRK2, ZSWIM1, PLEKHM3, HNF4G, MMP15, DCP1A, ZSWIM2, AMMECR1L, USH1G, ITFG2, COX20, LEFTY1, PRKG2, FNTA, CENPE, MXI1,
HAUS1, EFCAB7, SCARF1, PAK3, UBASH3B, IFT172, RXRA, PHKA2, MYO1D, NSG2, RTBDN, PSMD14, MESD, APP, MYD88, PRF1, MKNK2, DCLK2, MAN2A1, VPS4A, FAM234A, NACC1, TUBGCP4, RMC1, ALYREF,
CDKN2AIP, GOLGA8B, GTF2H5, PLXNB2, CASZ1, OSTM1, SLC52A3, ACOX2, VAPB, OGFRL1, DLG2, DIO3, ZNF790, HCFC2, CD19, SLC13A5, GNAI2, PRSS33, VPS33B, RAB7A, FOS, HTR1E, VPS13C, TMA7, IDS,
GPC5, HCFC1R1, NLRC5, PATZ1, ACAD8, SAC3D1, ZP1, UBE3C, MORN1, NCAM2, VAV1, CORO1B, BCLAF1, CDK7, BPNT2, SFMBT1, CC2D1B, RHOC, POLM, NFE2L2, CCDC40, CCDC122, KIAA0930, MAPK10, AP3B2,
SUSD1, C2orf76, NBL1, EIF3E, DEF6, TM7SF3, MCTS1, TMT1A, POLR1B, SLX4, MYO1F, PLEKHG2, FBXL14, TAF6L, TAF10, GPR132, ELOVL2, CAMSAP3, CELF1, PIK3R3, USP14, TTC16, DTD1, NR4A3, MELTF,
MTIF3, ADPRHL1, LSM10, NAA15, EMC8, BRICD5, RPL13A, IFFO2, GUCA1A, RFC1, RBX1, TMEM42, LRRTM4, DNAJC27, SMAP1, PHC2, RNF5, ECH1, BCL9, ADAMTS18, SIPA1L3, COASY, PDCD5, URGCP, ANKRD6,
TPM1, ZBTB8B, EDEM1, IQCF5, ZNF383, DOCK1, NDUFAF1, NXNL2, IRS4, C20orf144, HCRTR1, RAET1G, MYORG, ACOT12, USF1, PDIK1L, DHX32, PTK2B, TRIB2, NALF1, KCNJ14, OMA1, HBEGF, NHP2, SLC44A4,
TCP1, CABP7, ZNF438, CNTN5, TMEM168, MRPL47, TM2D2, CCDC47, SUPT16H, KCNJ5-AS1, CACNA1G, MAST2, DISP2, FAM110C, PDF, GPR107, ALPL, DDA1, KLHL2, TNKS, ASXL3, KARS1, GABPB1, LRP2, FEZ1,
HDGFL2, CRYBG1, DSN1, CNOT2, TBCD, CLN3, GATAD2A, DPM1, PXYLP1, CST11, ERC2, MAMSTR, CHFR, NPR1, SETD6, RFNG, IL7, AOAH, MAPK6, SMIM14, TLX2, ZNF280C, EFCAB11, FBLN2, TNFRSF4,
UBXN2A, PSMD9, KNTC1, MFSD8, CCPG1, PTTG1, ANXA11, PSMC2, IFT54, ESRRB, TMEM243, RPLP2, ABCB9, SLC25A37, SNTB1, ISX, C9, VPS35L, SKIC2, YWHAG, FRMD3, CXXC4, GABARAP, PIK3R5, MC1R,
FBXO21, MFSD1, TUT4, ADPGK, TXNRD2, TPD52L2, TAF6, SEC14L1, SUMO1, EPG5, LSM14B, PTK6, KCNC2, SART3, PEX16, ZNF101, ITGB1BP1, TNFSF12, RASSF1, KCND2, PPP3CB, ADGB, LBHD1, CCDC85C, SLC35D1,
BNIPL, NR1I3, ARC, C5orf34, PIPOX, FAM185A, PRMT6, NOL4, NFKBIE, C1D, PLEKHG5, CIMIP6, SNX25, ADPRS, EP400P1, RAPGEF3, METTL3, RNF207, WDR93, GSPT2, ERGIC2, SLC25A13, PLPP6, MRC2, PSMD7,
SLC31A2, SLC75A1, SLC4A11, LPCAT4, LCN2, DUSP22, ACVR1B, LY6G6E, SKIDA1, G3BP1, PRXL2A, ZNF560, HSPB2, ARHGAP35, POLR1C, EXTL1, GLB1L3, ZBTB20, SRF, RPAP3, BTBD19, ZNF585B, ZBTB49, HSPB6, METRNL,
ID2, NR2F1, RAB33A, DIS3L, CCDC137, DNAH10, CNKSR2, ASXL2, TENT4A, ZEB1, MFSD2B, CHIA, RAD51AP2, CLDN3, GAL3ST1, ITPR3, HAUS8, SRPK1, ZNF486, CD200, DAB2IP, ESYT1, ABCC11, PROM2, TMED8,
TMEM184C, SLC9A1, MMP9, CIPC, PRELID2, CCDC180, TOX4, HNRNPA0, CPLANE1, LCORL, IQSEC3, PSTPIP2, ANAPC5, OTUD7B, ATP9A, FBXL17, PRPF40A, DEDD2, TMEM268, KHDRBS1, DGKH, CHMP1A, FCGR2A, CLCN7, CCNH,
RWDD3, VCF1, KCNA2, LAMTOR5, SOX8, TCF19, POU2AF3, P2RX4, NUP153, IL5, PPL, CENPS-CORT, RETREG1, KIAA1755, ZDHHC2, HSPBP1, INPP1, SPRYD7, DMKN, PSMA3, GPRASP3, POFUT4, ANKFY1, SMC1A, IFRD2,
MAP2K7, BUD23, RFX4, SLC9A6, MBD5, ZNF609, ZMIZ1, ALDH4A1, COX5A, CEP135, TUNAR, MSH5, EPHA8, FA2H, QRICH2, SNIP1, ANKS6, RASL12, NHS, MPZL1, NDUFB10, NIPA2, IRF3, UGT3A2, BET1L,
SLC39A7, MMAB, FHAD1, PNO1, PADI2, AKAP7, RPUSD3, CFL2, SLC9A8, FZR1, PPP1R16B, DNASE1, LRTOMT, HSCB, STYK1, ZNF280B, DMTF1, RP2, NDC1, GPC6, ASIC2, KLF4, GLIS2, FBXO7, UPP1,
KLK5, COL4A1, RAB18, NEDD8, CGREF1, ZNF776, KITLG, ATG14, TIRAP, SNX16, ZBTB42, TRAPPC8, MAP3K13, LYRM4, SYNJ2BP, ERGIC3, MRPL49, TLE5, POU2F2, PI4K2B, ZNF429, ZNF148, PSMA1, WDR89, HIF1AN,
MARK1, KIF25, ATPAF1, PPP3R1, SPATA32, GK, NOP56, QPRT, MIER3, MKLN1, EGFL7, TMEM231, LOC102724159, PARP8, STKLD1, CCER2, GPBAR1, ATP6V1E1, CAMK2B, DCTN3, CHCHD1, KIAA1958, F12, SPATS2, PPP6C,
CHRNB1, SEC16B, PTCHD4, NPAS2, ABCF2, CKAP2, C12orf57, RPS17, GHITM, DYNLRB1, PROCA1, HFM1, EXD1, MECOM, XPNPEP1, CNTD1, MSLN, L3MBTL2, DPM3, CCDC190, FBXL9P, RGS7BP, POP7, TFPT, FDFT1,
HNRNPDL, MINDY4, ADSL, LTBP4, RAP1GDS1, EXT1, IL13RA1, IGF2BP2, KIFC3, TTC28, IMMT, SMAD9, SPSB2, EMC6, OAS3, RASGRP1, ZIK1, APOBEC3D, EME2, NECAB1, LRRC32, TRPC3, POLE3, CDK11A, GDPGP1,
TM9SF3, KIRREL3, IFT57, APCDD1L, DDX41, DOK6, SCD, LEKR1, LZIC, CYP4A11, PTGR1, LIMS2, NUDT19, NRBF2, DSCAML1, UNC13A, TXNDC5, SAXO5, TRAF7, WTIP, NOAZFP, COBLL1, PWP2, GJC3, NPIPB2,
RND1, TXNDC12, PDGFD, TOB2, SH3BGRL, ARHGEF11, ZNF605, MAPKAP1, CFAP97, AMPD2, ANKRD36, HTR5A, PEMT, CNOT6L, PCSK4, NUF2, S100A2, PCBP2, TAF5, FOXRED2, ZNF83, MARK3, ALS2, MAK16, COPRS,
PLK2, TMEM263, TMEM214, GPR37, SLC15A1, FITM2, POMGNT1, PPM1G, JTB, TTLL12, ABCC5, GOLM1, CLN5, TNFRSF25, BNC2, USP32, H2AC6, IGFBP2, COLQ, HASPIN, MAP7D1, ECEL1, SEMA6C, THOC3, SYT1,
SNX1, GAK, SBF1, POMT2, SMARCB1, RNF222, ETS1, ULK4, GTPBP8, SYBU, NBEAL2, ARK2N, FSTL5, VPS37D, CCNK, GAS2L3, YOD1, TMED4, NOL11, CCDC51, PRPF39, SYCE1L, PALB2, SCAF11, EN1,
ADAM9, MPIG6B, IQCM, DUSP11, PCOLCE, SUPT3H, MRPS18C, WNT7A, MORF4L1, FLNC, CLOCK, TMEM41B, MIER1, C11orf96, TTLL11, SGPP2, FXYD2, CFAP97D1, ACOT9, RRP15, SDSL, SCN1B, AKAP17A, EDNRB, TAF5L,
PRPS2, FRMD4A, TMEM252, GCH1, MIIP, TMPRSS2, BCAT1, ZNF121, TMEM158, SLC12A7, FAM133A, NABP2, PLA2G4D, SPOPL, ROPN1L, MUC6, GPR176, LDAF1, CDH22, TEX264, HOXC10, BMP1, IST1, SACK1G, SMARCAD1,
MOGAT3, DNHD1, APBB3, HOXA3, TCFL5, ALKBH4, GPR17, KRT4, OPRL1, C4orf36, ALG12, ADNP, SLC13A4, MOV10, NEK4, DEPDC1, NECAP2, LRRC10B, GAD2, SPATA33, KRT5, DLX3, PPP4R4, N4BP2, PPARD,
PGD, SEMA3B, SMURF2, TSKU, ADAT3, MFAP4, CALCOCO2, ZNF273, PPP1R18, ACSL1, SLC30A6, CDH24, EDA, TXNL4B, B3GNT4, AASDH, GJA3, MICALL2, FBXL12, ARMC6, NSRP1, F2RL3, PRKACB, DCAF6, MTFMT,
TMEM238, SUSD6, DOK5, WDR75, PIP4P2, NTM, LCA5, C22orf15, TIPE3, DTX3, RFC5, THBS1, TAPBPL, OSBPL11, PDP2, FEZF1, PDRG1, NR3C1, SPDL1, ROBO3, NUDT14, GRIFIN, GOLGA6A, PPP1R9A, WBP2,
RPL36A, FAM111A, MMD, CNOT11, KDR, MEX3C, HOXD10, PRND, BARX1, TIPIN, HSPA4, GALNT12, KCTD6, KLC3, CASTOR3P, RPL8, TAFA5, BRINP2, ZC3H4, SIRAL1, EIF2AK4, RXRB, ZNF354A, OTOF, SLTM,
CYP39A1, NAPRT, SPPL2B, CCDC3, NCBP2AS2, GNB4, GNG12, NQO2, DBI, GPR85, BPNT1, SH3BP2, PSMD11, TMX3, EXOSC9, LSM3, TBC1D5, TANGO6, KLF7, MYCL, AHDC1, PIM1, TALDO1, COA4, TMCO6,
RFX6, PAG1, AMN, SAMHD1, CMC1, HADHA, ADGRE2, SLC25A18, FFAR4, ITPKA, GPC2, ARHGEF6, SPTLC3, MCM2, UPF1, YKT6, TTC29, RAMP3, ZWINT, WNT2, CMTM8, CYB5A, PLEKHG6, TSC22D3, GATA4,
FBXO47, ANKRD13C-DT, WDR13, SHISA3, TOPBP1, KIF22, SLC16A13, HMG20A, RHBDD3, CRTAP, THPO, FBN3, PEX1, RPL35, PLCB3, EMP1, ARMC8, RGS19, HSBP1, TCEAL3, SUV39H1, ORC2, DCHS1, KRT79, DDX49,
RIOK2, INSIG2, USPL1, FBXL18, LTBP1, HS2ST1, DUSP19, SFT2D2, HOXD11, MARK4, RAB40B, NSG1, NFE2L3, GGNBP2, NEUROG2, AKAP11, MLLT6, CACNA2D4, RPA2, EIF4E3, HSPH1, NUP62, ZNF275, GNG5, ELMOD3,
EMILIN1, MANSC1, NASP, SAR1B, TPSAB1, PRIMPOL, VPS26C, ARID1A, AVPR1A, NLRP2, PRICKLE1, CENPU, SNAI3, CCL27, NIPSNAP1, CRYAB, FAF1, IL12B, AKAP5, EFNA3, SDS, CLASP2, SLC8A2, NDUFC2, SPINT1,
OPRM1, PHF21B, ZDHHC3, CHKB, LPAR1, GFRA3, SPCS1, OGDHL, KCNK13, RFESD, ALOX15, GCGR, LHFPL2, NEFM, NAV2, DNTTIP1, GLRX2, HDAC1, ZNF250, ZGPAT, FAM182B, OPHN1, SPINT2, MYO19, SF3A1,
SGK3, SEMA4G, SLC9A5, ZFHX2, LIPA, CRELD2, KRTAP10-2, ZMAT2, TMEM256-PLSCR3, UCK1, TMEM26, COL24A1, PDCL3, XKR9, KCNIP3, XYLT1, PLEKHB1, HIC1, NFATC1, RAC2, SESN2, CDH5, LHX6, SNAPC4, LSM5,
C9orf40, MARCHF3, NUP88, MAPT, ZNF583, PAQR7, STK11IP, BAG1, ASPG, RANBP3, IL32, ICE2, IRF8, ALPK1, ADD1, FCHO2, KBTBD3, TIMM21, GOLPH3L, NRG4, LST1, NIP7, FNDC3B, TRPV3, TMEM63B,
CIBAR2, ZNF266, DNAJB6, SLC25A16, COX7A2, HLTF, MAPKBP1, PITPNB, SORCS3, SPATA31E1, NUDCD2, RAPGEF2, ACTN4, DNLZ, MIEN1, SLC37A3, UTF1, NPHP1, OGFR, USP9X, GTF3C1, RAP2B, VPS37A, FBXO41, FRAT1,
ATP2A3, TAF4, ABHD5, PHF2, CYP20A1, MAP3K14, SENP7, DENR, VDR, SGSM2, GPR153, CRNKL1, CHIC1, RSAD2, TTC13, ATG10, TRMT112, PSAP, PHF1, LMO4, HYOU1, TEAD1, LGMN, SLC38A10, SENP1,
GDPD3, AGPS, ZNF672, SEMA4C, BRD9, PPM1M, GJC1, SLC25A1, TEDC1, FLT3LG, WDR12, CCDC88B, RNASEH1, ZFX, EIF1AD, KRTAP10-9, SLC61A1, ATRIP, F2RL2, UQCRQ, TEX38, PUSL1, GJB1, SNX9, PKD1L2,
SLC25A48, ADAT2, FMNL1, MAP2K4, TACR1, ZNF300, MYL7, HAVCR2, PRDM16, CLDN19, ENGASE, LHFPL5, GSG1, UNC5A, MRPS33, VAMP3, USP13, HDAC7, H2BC5, PATL2, PCID2, JAGN1, MAGED2, RUFY3, PDZRN3,
PPP2R5E, ACSF2, CRMP1, BNC1, PUS1, PRICKLE4, HLA-B, CPM, TENT5B, BPGM, VPS37C, NOVA2, SLC6A1, COA8, INPP5A, JPH3, DUOX2, EPN2, CENPM, NOX4, AIF1, PTK2, TAOK1, IL23A, ZNF230,
GMFG, HJURP, SYCE3, ZNF442, KISS1R, SUMF2, SLC16A4, SCARB2, TMEM278, CPNE7, SHLD2, ITGB3BP, TFAP2E, MCRIP2, ENOX1, LAS1L, TMOD4, TMPO, ZFP1, LEPROT, GPR155, CDS1, POU6F1, NUP107, ABHD14A,
SAFB, ALDH1L1, ARAP2, NISCH, RPS6KB1, FBXO33, TOMM20, SIRT7, RIIAD1, TEF, PCMTD2, DHX38, GRK3, FAM114A2, TPST1, TMEM68, KIF13B, SLC4A4, SH3BP5, PILRA, PNOC, CPQ, DNAI7, CTSD, GPCPD1,
METTL5, KANK1, BICRA, VIT, PDZRN4, TCHP, ADAMTS14, SLC4A3, TST, CAP1, POGZ, ITM2A, ZNF500, ZKSCAN3, SLC30A1, FAM131C, POLH, RUNX3, PCSK2, C5orf63, GPA33, RRN3, STX1A, FAM20B, AQP4,
COQ10A, NCOA2, PIK3C2B, TC2N, USE1, ZFAND5, PSEN2, RPP40, RERE, SRP9, CD248, NPR3, PCF11, MBLAC2, GON4L, SRGAP3, ABTB3, WDFY4, PWWP2B, GBX2, GNG13, SLC25A42, SPCS3, IL27RA, BBC3,
NOM1, VKORC1, BARHL2, PA2G4, EMP2, RSPH6A, VASH1, PIN1, ZMAT3, ARIH2OS, CHMP4C, GLIS1, DRD1, C20orf96, KCNG1, HELZ2, AP1M2, HNRNPK, SLC25A6, MFSD6L, CPNE8, CACNB4, PACSIN1, DDX54, SHISA7,
PCDH18, FAM3A, CCDC92, ENPP7, CCDC18, LANCL1, INKA2, PLEKHF1, CFAP100, DNMT3A, SLC15A2, PSKH1, PGGHG, PPM1J, LAG3, DRC5, CDK3, CAMSAP2, POU4F2, LDLRAD4, DYRK1B, GGT7, UBB, NDOR1, AGPAT3,
ANO5, POLD3, RGS8, MMACHC, HMGN3, ARL6IP1, NAA40, ISL2, ZNF639, RCBTB1, ARHGEF10L, RAB11FIP1, GPM6B, KRT9, IFT25, MERTK, SLC43A1, P2RX2, RNF111, INTS10, NEIL1, TAF1B, CALHM2, BMP4, POLR3H,
CHRAC1, PLA2G1B, RPS27L, BARX2, RAB4B, GLMN, FBH1, BLVRB, ATAD3C, SAP18, AAGAB, TRIM17, TNC, SPINK2, EBF4, TAFA4, HTRA2, RDH5, C1QTNF6, PCGF5, LPAR3, GLIPR1L2, AATF, COL26A1, PGLYRP3,
CILK1, GNPDA1, FBXL8, MYZAP, SUSD3, SH2B3, INF2, AKIP1, ZSCAN20, RRP1, TMX1, VSIG8, RNF14, DISP3, AACS, POC5, NFYA, EDA2R, SLC18A3, ADRA1B, NEXMIF, PGAP3, DMRT1, CACNA1F, TMEM14A,
SLMAP, USP53, CBS, XKR7, TMX4, RNF44, TMEM120A, SDCBP, CUL3, CLPSL1, RPL26L1, DLST, RMI2, ZDHHC14, ZFC3H1, ELOC, MIF4GD, CEBPZ, SMARCA2, TFAM, PSAPL1, ANTXRL, ZNF674, ZNF189, B4GAT1,
IFT38, GABPA, GAMT, CDK5R1, SOWAHC, TMEFF2, SNRK, DSCC1, POGLUT1, PNPLA2, USP10, CSNK1E, ZNF207, KCNS2, CLVS2, LACC1, PHC3, SAE1, CTNND1, GPR39, LCN9, CTSV, ARMCX4, GPSM2, GPATCH4,
MED13, CFAP418, BSPRY, RIPK2, ZNF44, PKD2L2, ICA1, EI24, ZDHHC24, OGA, PLEKHB2, SPEF2, TFF3, DEPDC1B, CEP63, TM2D1, SLC68A1, C9orf43, ADAM19, PHF11, NDUFB6, IFT20, CHTF8, DNAH6, PLD5,
FAXC, CAB39, CYB5D2, GRM5, ASGR1, ECE2, TEX30, BET1, NRG3, LDHC, CPTP, ADAMTS1, MTCL2, ROCK1, THSD1, SRGAP2C, MUC5B, UBXN7, CDK5R2, HYCC1, ERF, ALG1, USP8, H1-0, SENP3,
EIF2D, TCEAL4, MAB21L4, CFAP263, INO80, WDR87, POLR3F, EDEM2, GJD3, MTRF1, TRIM52, TMEM121B, SIN3A, MGARP, CFAP210, CCDC167, MAP4K2, MCU, ALDH9A1, SMG6, PACC1, ADAMTS19, SLC12A2, TSPAN18, JPH1,
EP300, ZNF713, SKA2, TM2D3, PRH1, ZNF74, SH3BP1, EXOC3L1, WDR5, MROH5, ZNF490, LRR1, STIM1, GNL3, DDB2, H1-4, SLC24A1, RRAS, SEC13, PPT1, ZNF740, ESRP1, TGFB1I1, CASQ1, ACTR8,
CEP128, GALNTL6, IKZF5, ATP6V1E2, LIN37, RNF2, MEGF11, ZNF37A, SETD3, IFTAP, BCR, COX7C, SLA, POLR3C, NDUFS5, FBXW9, TRIM47, TUBB4B, FKBP1A, EYA3, PLD6, TRAM1, WDR45, INS-IGF2, POC1A,
BBS7, DNPH1, GSG1L, RSRC2, SYNGR2, CYTIP, DPCD, KCTD13, ANKRD16, ACSL6, FKBP11, MYO1G, ZFR, HILPDA, ARHGEF19, UQCR11, ZKSCAN5, UBA2, SWT1, SOX30, CROCC, CABP1, SURF2, KLHDC9, JOSD2,
LENEP, EPHA3, ZNF599, DIABLO, ARSB, GPSM3, FDX2, HLA-F, RBMX2, B4GALT3, FOXA1, CERS3, THOC7, CPLX2, CDKL5, VRK1, NBPF12, TGM1, POMT1, H2AC11, ZNF644, TEFM, QTGAL, NR4A2, MAPKAPK2,
ARID4B, NDUFC2-KCTD14, DGAT2, RAD17, DLEU1, ST6GALNAC3, PHF13, TRPM1, MED14, VANGL2, ASH2L, DNAAF5, TSNAX, JMJD8, HNRNPD, RNF157, SSBP1, MYL11, GYG1, AMN1, CD58, IP6K3, TGIF2, TOP1MT, WNT4,
TBPL1, LRP11, ANKRD37, SIRT1, FBXO36, ZNF33B, RAVER2, ZNF343, C14orf39, C3, DST, GABBR1, SH3BGRL3, BBX, MLC1, RABAC1, KLHL14, RBL1, MFAP2, MCAT, ADSS1, MCF2L2, MLF2, GOLT1A, CCL4,
ABCA7, C21orf91, C1QA, GATAD2B, RAPGEF1, C17orf75, ZNF419, MTMR14, TDRD7, AIDA, CSNK1G2, XIRP1, ULBP3, SLC6A8, NBPF14, PPCDC, CLCF1, EXOC6, EZH2, KBTBD7, WDR91, PPARGC1B, MISFA, HTR6, BLCAP,
TMEM107, COX8A, DVL1, NFYC, ARHGEF40, E2F8, CD244, WIF1, DUOX1, CPLX3, KPNA5, BDH1, HCN3, RELN, GNLY, RGL1, SERAC1, SUCO, GATM, PAX9, DAD1, BTBD7, NR1H3, SYN3, MCFD2,
SERTM1, ISCU, DIRAS2, ATOH7, NEU3, SAXO4, GPKOW, DPYSL5, CLYBL, ADGRB2, SH3KBP1, PGAM5, TRPC4AP, CSNK2A1, SOS2, CDC34, TBC1D7, CRYL1, MOB1B, DOCK2, ECHS1, NUDC, AHNAK2, LYPLA1, HSPA1A,
MYC, CEP70, NR1D2, MRRF, MINAR1, PAK1IP1, FBXL20, TIGD4, HECTD3, CDK5RAP3, ZNF682, TFIP11, POLE4, S100A5, KPTN, SHOX2, DSG2, TSPAN2, SKOR1, UBTD1, ITGA4, DPY19L2, MC5R, ARMC2, PTPRK,
SGIP1, SPACA9, PCNA, FAM107B, L3HYPDH, SPATA6L, TMSB15B, SERF2, FZD1, MX2, UBALD2, MB21D2, DDAH2, NAMPT, CAMK2N2, NOXA1, TIMP2, ATP7B, GTF3C3, USP49, PIK3C2A, TSNARE1, PCCA, ARPC1B, ADAMTS10,
SNX22, SSPN, ECHDC2, LAMTOR2, AZIN2, SAP130, MGST1, PRKD3, DNAJB8, HMGCLL1, STXBP4, USP39, TDH, PLAU, RSPRY1, DNAH7, STAT5A, STK11, C20orf204, GMEB2, PTPN4, SLFN5, MON1A, ASB1, ZNF23,
CCDC15, ACTR1B, MRPL24, ITGAX, ADM2, LONRF3, ZNF316, LDOC1, NOC4L, CDKN1A, TWF2, EEIG1, PTRH1, SMARCA1, ZNF71, BPI, SDE2, RNF145, SLC23A1, B4GALNT3, BBOF1, POM121, ADORA2B, BUB3, ENTPD2,
BACE2, ZNF664, RBMS3, HPCAL1, NOS1AP, CHD7, ANKRA2, MAP2, TK2, MYOM2, NELFE, TGIF2-RAB5IF, ACAD10, TEP1, SNRPE, SAMTOR, MAGEC3, FAM117A, PPP1R3E, ATP6AP1, SPPL2A, GPR20, CFLAR, CUL2, RAB1B,
CLDND1, TUBGCP6, IFI30, ATXN1L, ATP2B4, LPAR2, EFTUD2, DAXX, RANBP1, PIGP, SIK3, NME9, ZNF680, LRRC74B, PARL, GPR162, CEP85L, COL14A1, MXD4, DUSP7, TICRR, ABCA4, CARD10, TMEM74, KCNAB1,
DUSP5, DAND5, NRP1, WDR19, METTL9, FKBP5, SSR4, PNLIPRP1, CA10, CD79A, EIF3A, PKNOX2, GAB3, ARFGAP3, RNF6, CDNF, EVI5, IL20RA, CHRNA7, SUSD5, FANCG, H3-3A, SMDT1, SRD5A1, FAM53C,
C8orf33, SCD5, CHN1, ZNF596, RASGRF2, CCNC, TSACC, SIDT2, HIRIP3, SLC4A2, MIPOL1, MSL2, TULP4, SPSB1, PTPN3, DOCK6, TBX1, LRRC42, GRINA, POMZP3, S100A9, ELMO1, RAB11FIP2, SRGAP2, MAP3K15,
EIF4G1, TPSB2, SRP68, DNM3, PARP12, BTRC, FAM131A, TEAD2, RPL39, GDF11, TMEM178B, YES1, ZNF799, MYO7A, ADAP1, ZNF331, ESPN, DHX33, EFCAB12, ZNF384, SCO2, EIF4H, NOC2L, S100A10, SPPL2C,
ZNF821, RBM17, FLYWCH1, WNK4, KASH5, RAD50, MORF4L2, STAT1, LYPD2, SVIL, CYB5R5, GRTP1, DNAAF1, C1GALT1C1, DPP8, HSPA14, GSPT1, AQP3, HS3ST6, MEGF9, AKT1S1, ADGRF2P, KLHL22, TLDC2, FADS2,
CMPK2, FIRRM, PHACTR3, CPN2, NTN3, GNA13, HINT1, CALHM1, HS3ST3A1, SDC2, FNBP4, USP15, ZNF746, EFEMP1, BACE1, PLPPR3, SGF29, FOXJ3, ITGB3, DNAL4, HAGH, TSLP, ZNF554, SATB2, AGO1,
MIMS1, CDK12, PODXL, RALGAPB, ZNF197, NHLH1, KDSR, CAPN7, PRPF8, FAM110D, ZNF404, LIN7B, RIC1, DUSP6, COL5A1, SLC45A3, ZNF449, PLPPR2, RB1CC1, NSD1, F8, SYNDIG1, TAPT1, ARHGEF3, SNX6,
SMUG1, D2HGDH, EIF2B1, PLCB4, ST3GAL6, SNAP91, ATP5MF-PTCD1, ATP1A1, EMX2, TCAF1, REXO1, GAD1, CCSAP, MRPL39, PRCP, ARF1, DDB1, NT5DC3, GPX5, CHGB, TAF1C, LRRC45, CPE, NFKBID, PNCK,
BAG3, ZNF552, DUSP9, ZNF783, CFAP74, TET3, ERBIN, MAGI2, LRRC56, PDXK, LRRN1, ACADM, ARHGAP1, MIF, ZNF146, REEP1, PPFIA3, NUDT11, UCP2, HSPG2, SALL4, CYP4F3, NANS, ZNF616, PRR11,
SLC66A3, ZNF546, TMEM217, ACKR5, CDH1, CCDC61, RARS2, USP34, RBM8A, KLHL8, EPCAM, UQCRC1, MAFB, CD81, APBB1, YAF2, DIP2C, NHSL2, GARS1, CYB561D2, CMTM7, H2BC4, SPATA2L, CEPT1, SOX2,
TTYH1, BUD13, FAM81A, P2RX1, HSD17B7, SMOX, WIPF1, SMIM20, CFAP65, SEC61A1, NECTIN2, SLC26A9, ICMT, TMEM114, TJAP1, ANAPC10, PEDS1-UBE2V1, KIF11, CDC50A, RSPH1, ARFGEF2, LOC400499, AFF2, UGDH, SERPINA1,
LHB, EGFL8, MBD4, NKX2-1, PROP1, HSD17B4, ERMARD, MCIDAS, SULT1C2, AGRN, NCBP2L, PTPRN, RASAL3, TNNC2, DDX5, HEPHL1, VEGFB, NAA20, TRRAP, CCT2, POU2F3, NOD2, NCK2, SCRIB, MIGA2,
RAB29, C1orf216, C2orf72, CMTM1, PFKM, MISO1, RCOR3, CPEB1, SMIM19, CTSO, TICAM1, TEN1, PRDM8, UGT8, BMS1, PPP1R7, TNNI3K, SLC30A7, TMEM117, CRK, FABP5, DUSP3, ZNF45, L3MBTL1, FZD7,
SOWAHB, BTBD10, CKMT2, SASS6, TAL1, FBXO25, AUNIP, TBX21, RNASE4, C3orf86P, MOCOS, DKFZp434P228, HS6ST3, BCL7C, RPL41, TRAFD1, PRXL2B, ZNF780A, DHRS7B, PARVA, TRAPPC14, FRS2, TPPP2, BOP1, LRRC53,
SDHC, PITPNA, FGF11, SEMA3C, KDELR2, CHRNA5, HMGA2, ORAI3, IGBP1, FKBP2, PLCB2, REC8, BYSL, TSPEAR, DOCK11, VEGFA, KIAA0825, PLEKHO2, SBNO2, THOC2, PIM3, KIF5B, CELF5, DUSP16, RBM24,
PRR5L, GPALPP1, S100A14, ACO2, CFAP46, CORO2B, CDK20, ZNF550, TNPO2, SLC30A3, ANKS1A, TMEM265, METTL25B, CFD, SNRPC, COL4A5, UBP1, EPHB6, ZNF572, PYCARD, APOC1, INTS9, PSD4, ASPA, SP5,
ROBO4, PIK3R2, HMBOX1, SLC25A25, BBS12, PRKCZ, FOXS1, REEP3, MSRB1, NAT1, HEMK1, MEIS2, HMGB1, CACHD1, CHRNA6, SPARC, ZDHHC11, RNF213, TEX14, MPND, NICN1, GTF3C6, COL23A1, JDP2, TIMM17B,
CADM2, TERF2, ARHGAP8, DYNC1I2, EFEMP2, RBM38, DENND1B, ODAD1, RTN3, SUOX, CCNA1, MAP4K4, RAMP1, COL16A1, PALD1, ZMYM6, ARL4C, CD2AP, MRAS, TRAJ29, MACROH2A2, HUS1, SIDT1, LNP1, NCS1,
RAB8B, UTP14A, C2orf81, FBXO17, GAPVD1, RTN1, MTUS2, TLCD2, HEYL, PMS2, TAS1R1, TBC1D9B, RNPS1, GLA, LMBRD1, ABCD3, FOXK1, FAM221A, MED21, PTPRD, KNSTRN, TMEM167A, DDX39B, RCAN3, TNFRSF6B,
KAT7, CENPC, DIAPH1, SLC39A14, GNG8, PTMS, ZNF852, NUDT17, CPT1C, KCTD3, LRCH4, CYP1A1, TFCP2, TMED3, STH, LEF1, ELSPBP1, TMEM175, PLCD1, DOC2B, EMC10, PHYH, PKD1, ARAF, SOHLH2,
TSHZ1, ZP3, KIF15, ARTN, RPL26, HBS1L, DOK1, PTGIR, ATRX, CHST10, CTDSP2, FADS1, BICC1, AIMP2, NKG7, GSTCD, VGLL4, ATOSB, STX11, ZNF607, SMU1, ZNF791, HIP1, RBM33, MLLT10,
WNT3, EPB41L5, GSKIP, GNGT2, COXFA4L3, TMEM183A, LMNA, POLR2A, GGT6, PI4K2A, EIF4E, FANCC, ZNF177, TCOF1, KRTAP5-7, HIBCH, MORC2, SPATA2, INTS7, CA5B, PTGS1, ENO1, LRRC28, CIRSR, VCP,
POPDC1, CNOT8, NTNG2, OCC1, PKD2, CEBPB, KIF9, BRCA2, CLEC2B, GINS4, XPO4, TBC1D4, KLK15, HOXC11, SOCS1, ORC4, GABRA2, C1orf159, TUBA4B, BLOC1S1, PDSS2, GPLD1, YPEL2, SSH1, RAC1,
EIF2AK1, B3GAT3, PDE4C, NIPAL1, FKBP15, ATN1, TBC1D10C, DDR1, RGPD8, GPHRA, THRA, DCLRE1C, ANKRD13B, MAN1A2, KCP, OVOL1, THYN1, TMEM230, WDR97, TMEM8B, HIGD2B, GFRA2, DDX47, LPIN2, ZNF93,
CCDC107, ZDHHC20, TRIM13, TRIB3, GMPS, ASTE1, CDC26, EWSR1, TRMT2A, GAB2, HEATR5B, B4GALT1, ADGRE5, PAPSS1, OTULIN, DELE1, ADCY9, ADGRD2, TMEM225B, SH3RF1, RPS2, TBC1D23, KCNT2, TRIM36, OTOP2,
APEX1, TRAM2, TREML2, DCC, PNMA1, KRT73, ZNF19, ADCY7, LRFN5, SULT2B1, LRIG3, MRPL34, MOCS2, MIS18A, PRAG1, ALG8, PGBD4, NAGS, TCF12, ZSWIM9, ZNF362, GPRIN1, AXIN2, PQBP1, ISG15,
MARF1, SYNGR1, RPL23, ALK, SYNGR4, STAC3, LTC4S, EXD3, MTMR4, SF1, BHLHA9, BCAM, ZSWIM3, EFCAB6, SIRT3, UBXN1, TMEM139, ACTA1, LOC102724560, HEY1, CATSPERD, GNAT2, MEF2B, RAB3A, OLFM2,
DNAH2, SLC26A10P, FXYD1, MUS81, PES1, NAP1L1, DUSP1, ARMC9, TINAGL1, KCNK10, KATNB1, CNTRL, MIOX, HMGN2, MAPRE2, NDRG3, NCALD, BEND7, INTS3, PTPRE, NCR3, SYCP1, MAGI3, GIPR, TGFB2,
PRAC1, GLE1, EXD2, CFAP206, RPGRIP1, GSN, ZNF653, VPS28, NUBP1, GBA2, IGSF1, PRKCH, LENG8, ARHGAP4, RTN4RL1, FAM167A, ENHO, SNX8, PDE3A, BMP7, EIF4ENIF1, MSL1, ZDHHC21, ANTXR2, FBF1,
TREM2, RD3, HMX3, SRXN1, ATOSA, SDHAF3, MKRN3, CCDC50, PARP4, LSMEM2, POLR3G, EXT2, GPRASP1, GLUL, NTN1, TNNT1, DCST2, TOMM40L, ABT1, FCHSD2, SPIN1, MGMT, SP110, CNNM3, PTTG1IP,
COG3, DEGS1, PDZD8, NMU, NONO, LINC02693, IL6, RGS7, GCNT2, CAMK2N1, POU3F1, USP42, LAMTOR1, H6PD, RELT, ALDH3A1, SLC12A6, KIF26A, PPIE, CARMIL2, TRIM6, DHRS13, FGF2, OLFM1, VSTM2B,
HAPLN4, CAAP1, CTSH, ZBTB26, SKIL, GRM6, PHF14, RUNX2, CHIT1, ANXA4, ABCC1, DPEP2, TIA1, YTHDC2, PSMG1, ADIPOR1, CTTNBP2NL, PPP5D1P, XK, CCDC157, KCMF1, TRIM38, HSD3B2, LMO3, HOXC13,
SHROOM1, FAM78B, SLC49A4, RPL3, S100A16, WRN, ZBTB5, ACSL4, DAB1, PCNX2, MPDU1, CA2, GM2A, KIAA1586, WNT9A, PTPRH, LHX1, CALCOCO1, ARL4D, RAD23A, RHCE, CAMLG, STX12, CCKBR, KCNK1,
DARS2, CSTB, KHDC1, VMP1, KRT80, OXLD1, CPLANE2, TPRN, ABHD14A-ACY1, UACA, SCARA5, KRABD3, USP20, PUS3, RAB1A, SETMAR, CCNG1, UTP15, ZC3H12C, ERFE, ACR, PIK3IP1, RAPGEFL1, GUK1, NLK,
KRT7, ZCCHC14, THTPA, SYT8, UBE2E2, DCDC2C, QPCTL, ACSS1, SLC35G2, NECAP1, UBE2F, CYP1B1, IGLV7-46, PVALB, XPR1, CCN4, E4F1, TCP11, UNC13D, LNX1, HOXC9, RAF1, SGK1, TOGARAM1, GNL3L,
ZBTB7B, ZDHHC12, LRRCC1, SNX18, ZNF594, PLA2G12B, LRRC24, SPR, TRPC4, NIPAL4, RSPO2, AGER, COL4A3, SLC39A13, MAP3K9, TOGARAM2, KRT6A, TRIM56, COL1A1, STK26, EDARADD, PTPRG, TMEM97, TRMT44, UBAC1,
F2RL1, ITM2C, ZC3H6, CNPY3, ZC3H7B, CLDN6, JAKMIP2, GSK3B, ERI1, MRGBP, SERPING1, SGO2, RNF8, COL20A1, FURIN, CTNNBIP1, PAIP2B, LAT, DVL3, LRRC3B, TRAJ56, RBKS, ARPP21, BCOR, CGB3,
PPIC, TTI2, SYDE1, IDI1, LRRC37A3, GOT1, IER3IP1, GANAB, GRK2, SLC39A10, IDE, ERP44, PPP2R5A, RTN4RL2, CANX, LTAP1, WIPI1, MVB12A, SULT6B1, ATP13A1, TSPOAP1, RSPO1, TMEM223, GLCCI1, CERS6,
SP8, PRXL2C, LRRC36, HAGHL, ANAPC13, STXBP5, UQCC2, ATP5PB, BRSK2, ACTR6, ZNF25, MAP3K1, ZNF506, CEP57, PTOV1, KCNG3, LPL, GBA1, ARL10, RTL8C, TFDP1, NUCKS1, ALOX12B, RHPN1, NKX6-1,
SLX9, AJM1, CARNS1, CCDC174, KCND1, ZBED1, PSD2, TMEM59, SLC19A3, FLOT2, LSM4, RELA, ZFPM2, RMDN2, NACC2, MARCHF9, POLR2G, PCDH8, STX16, CCBE1, ST3GAL1, TIGD7, COG7, CFAP119, PGS1,
TRIM54, RPL22L1, KLK7, SCAMP4, DFFA, PNPLA8, RASGRP4, TRIM68, INSYN1, ICE1, ERG28, ZNF235, CRTC2, PCLAF, PCDH12, GAS2L1, CYFIP2, NR2F6, CYP2R1, SHPRH, TRAPPC13, FAM43B, FAM20C, LAP3, SPTB,
ONECUT1, SLC11A2, TMEM150A, ABHD16A, ZNF24, NRARP, PLEKHJ1, SLCO5A1, DUSP23, KIF4A, ZNF518A, KY, ACAA2, ZNF410, EME1, NTRK3, ATRNL1, SPAG8, HOXB3, MAP9, TCTN3, GPR158, KRT78, SLC8B1, MRS2,
HMGN4, STK32A, PFKP, SPOCK1, CHUK, DRC1, KANK2, PAN3, BRCA1, GNS, MAML3, TRIM35, SMOC2, TLR5, LHPP, PREX1, LPCAT1, SLC38A6, HSPA12B, HP1BP3, PKP4, FOXK2, PHF5A, SLC1A5, ACVR2B
